Organism: Homo sapiens
Source: Harmonizome dataset DisGeNET Gene-Disease Associations
Set type: disease
Association: gene-disease associations curated from genetic association studies
Measurement: genetic association by data aggregation from genome-wide association and other genetic association studies

Genes (46):
SLC2A10 FKTN SMAD1 COL8A1 GTF2I TEK RPS6KB2 COL5A2 KIFBP GMPPB LETM1 ZAP70 LTBP2 FBN1 PRDM5 CLIP2 PIK3R1 NSD2 POMK GNPTAB POMT2 COL8A2 PIEZO2 TINF2 ZNF469
FGFR2 NFIX BAZ1B POMT1 PPP2CA CDH11 TBL2 PITX2 LARGE1 GTF2IRD1 COL11A1 POMGNT1 LIMK1 ELN NELFA COL5A1 FKRP RFC2 COL1A1 CHRDL1 FGD1

Gene set: Congenital Keratoglobus
Link: https://www.disgenet.org/browser/0/1/0/C0344530
